Disease: neonatal respiratory failure
Species: Mus musculus
Database: Alliance of Genome Resources disease annotations
Description: A respiratory failure that is characterized by inadequate gas exchange by the respiratory system in neonates.
Identifier: DOID:11161
Synonyms: respiratory failure of newborn
Parent terms: is a respiratory failure
Child terms with annotated genes: congenital myopathy 15 (1); developmental and epileptic encephalopathy 71 (2)
Evidence codes: IEA electronic annotation

Associated genes (2):
- Abca3 (ATP-binding cassette, sub-family A member 3): implicated via orthology, IEA based on ABCA3 (Hsa)
- Ralgapa1 (Ral GTPase activating protein, alpha subunit 1): implicated via orthology, IEA based on RALGAPA1 (Hsa)

Further genes annotated to more specific terms (3):
Gls Gls2 Tnnc2
